Organism: Xenopus tropicalis
Source: Gene Ontology annotations
Aspect: biological process
Evidence codes: IEA electronic annotation

Genes annotated directly (1):
- tymp (thymidine phosphorylase): acts upstream of or within, IEA

Further genes annotated to more specific terms (10):
- dhodh (dihydroorotate dehydrogenase (quinone))
- cps1 (carbamoyl-phosphate synthase 1)
- cmpk1 (cytidine monophosphate (UMP-CMP) kinase 1, cytosolic)
- ctps1 (CTP synthase 1)
- ctps2 (CTP synthase 2)
- dpys (dihydropyrimidinase)
- aldh6a1 (aldehyde dehydrogenase 6 family member A1)
- cad (carbamoyl-phosphate synthetase 2, aspartate transcarbamylase, and dihydroorotase)
- dpyd (dihydropyrimidine dehydrogenase)
- umps (uridine monophosphate synthetase)

GO term: pyrimidine nucleobase metabolic process
The chemical reactions and pathways involving pyrimidine nucleobases, 1,3-diazine, organic nitrogenous bases.
Identifier: GO:0006206
Synonyms: pyrimidine base metabolic process; pyrimidine base metabolism
Parent terms: is a nucleobase metabolic process; is a pyrimidine-containing compound metabolic process
Child terms with annotated genes: pyrimidine nucleobase catabolic process (3); pyrimidine nucleobase biosynthetic process (7); thymine metabolic process (2); uracil metabolic process (1)
